Gene list: RMGI
Species: Homo sapiens
Database: Harmonizome dataset DepMap CRISPR Gene Dependency
Link: https://depmap.org/portal/cell_line/ACH-000719
Set type: cell line
Association: gene-cell line associations by sensitivity of cell line to gene knockdown
Measurement: relative cell proliferation

Genes (593):
BCL3, BHLHE40, KCNK5, PLEKHG3, ZC3H12A, TOM1L1, TMEM203, TFCP2, IL6R, LNX2, GNAL, MAP2K3, UBE2J1, PCTP, KLHL21, ABCC5, MIDEAS, MECOM, ITPA, RHPN2, CARMIL1, METTL2B, TMEM60, PI4K2A, SLC12A7,
ALPP, EZR, SKAP1, CSHL1, HOXB5, CLIC4, CORO1C, PAN3, FLOT1, TP73, OR4K2, ZNF705G, KIDINS220, FOXO1, NT5C2, TMEM82, LRRC3C, DNTTIP1, MKS1, DRAM1, BMP6, CFAP73, HLF, DGKE, TRIM50,
ETFDH, IL6ST, ACVR1B, CEP89, GDPD1, CPNE9, XCL1, UGT1A8, PPM1E, SCPEP1, WNT4, PIK3R2, FOSL2, RNFT1, CNTNAP2, ITPKC, MACF1, CEBPB, MPO, LRATD1, PHF14, CEL, KRTAP4-4, GPR32, EML2,
MORN4, SHISA9, RHEX, CSNK1D, HOXB9, ACO1, SREBF2, MSN, UHRF2, GSPT2, BCL7A, ZNF746, COMMD2, CAPN3, SELENOW, SNAI1, TMEM219, LGALS7B, ZPBP2, ZNF554, TBC1D4, PSG2, UBL4A, PPP1R12C, SOX18,
PLEKHG2, KRTAP4-8, NPTX1, JKAMP, ZNF100, XPR1, FHL2, PPP1R18, PAX8, RGS9BP, CDH1, SOWAHB, WASF2, AP1S1, MYADM, LCN12, SOX17, BTBD2, PLPPR2, BCAS3, SH3BP4, TBC1D20, GMFG, AXIN1, DHX40,
AAK1, WDR62, PLA2G1B, OSBPL9, LZIC, SIX4, RILPL1, USF2, PPID, GSDMB, ZBTB48, SPATA31A1, HMHB1, MARCHF10, CNBP, KLC1, RASSF7, DHRS4L2, SMIM18, LASP1, IER3, SEMA4B, WASHC2A, CUEDC1, TBC1D12,
DDI2, KLF11, C9orf40, SLK, RHOG, ARHGAP29, AKT2, ZW10, RDH13, CBLB, LRRC47, NPDC1, TOR1A, SOCS1, S1PR4, PACSIN1, OR1L1, TBX21, PFKFB3, CLCN3, AUP1, TRMT61B, SH3BGRL3, PSG1, DIABLO,
TMEM209, GSK3A, RAB8A, SLC5A8, GPS2, RBPMS, EEF1E1, HCAR3, RNF25, PPP1R27, TRPV5, VPS4B, BRK1, PLEKHA3, FUT1, P2RX5, OR10H2, PGLYRP2, VPS26C, SCAMP4, ARHGEF16, SCN5A, EID2B, GNB1, EGR1,
RREB1, TFAP2A, KIR2DL3, SYT3, FBXW5, AVPI1, ZNF282, KRT39, AGRN, SYNGR4, ID3, MRFAP1, FAM120AOS, OSCP1, PARD3, IPO5, DSTYK, CCDC22, TRIM39, PRR11, FAT4, AOC2, CUL4A, ZNF292, KRTAP3-2,
FNDC4, TTC28, CITED2, MGA, CORT, SOCS7, COL5A1, ABL2, OR2W1, NSD2, G6PC1, PEX6, GCC2, MYG1, ENOX2, KRT23, MSH3, HOGA1, HNF1B, BICC1, KRTAP21-2, SIK1, GMCL1, C22orf42, WASHC4,
WIZ, BSG, FMNL3, SSR3, WASHC3, SLC25A35, SLMAP, SPINT2, SPTBN4, GALNT7, UBE2G2, TPD52L2, CNTNAP3B, NXNL2, ASH1L, MYBPC2, TMEM138, TMEM120B, GANC, MAP7D1, SMG8, STRN3, ARL4C, SYNJ2BP, CLCN6,
METTL27, DERL2, RNF39, PARD6B, CALCOCO2, C19orf25, P4HB, ARL4D, FBXO15, DHCR24, USP6, KIR2DL1, SLC36A3, LRRC26, HOXB6, INTU, TMEM178B, SYTL1, UBE2E2, RB1CC1, ATP8B3, OR2B3, CBR4, RILPL2, TERF2IP,
RAB18, PABIR1, MOB3A, PRX, RAB3GAP2, DCAF8L2, C1QTNF12, TMEM129, PSG8, NR2F2, USP32, UGT1A3, ATP13A2, APC, SLC33A1, NLRP2, GSDME, CCDC9, DDAH1, ECE1, VAMP3, IGFLR1, UPK1A, SERP1, SOX14,
PRAMEF14, CTSZ, ZFAND5, KRT33A, TTC16, CAMTA1, RER1, LHCGR, SCNN1B, ICAM5, C4orf46, TRIP4, ZNF284, CELA2B, GCC1, ASB2, TSPOAP1, MYOF, MFAP4, CAPNS1, RNF126, OR6C75, FCGR3B, SLC16A3, PCMT1,
GLB1, CEP350, RPL3L, TAF4, IWS1, CFC1, ST7, BSPRY, TMEFF2, ATXN7L3, OR1J4, SLC9A8, RAB11A, FGFR3, LTBR, PDE4D, ZDHHC20, ZNF777, LRP2BP, CDKAL1, SP1, OR2T2, CLPTM1, PBRM1, MAPK14,
KCTD15, CEP170B, WDR44, STEAP3, RNF43, IGFBP2, TMEM131, KRTAP4-3, DIAPH2, CLBA1, INAVA, RIMBP3, COMMD3, BRPF3, FTL, UBE2Z, ASTN1, GIP, AGPAT5, ACAN, ALKBH2, RANBP9, PEBP1, ARID5B, NIPA2,
GPR119, DIDO1, KLF6, NAGLU, SACK1E, OR2T5, ZNF799, SLC11A2, ZFX, ALDH9A1, ZXDC, SUMF1, ADAM12, RNF185, MEMO1, SCFD2, TAF3, PTAR1, JPH3, URGCP, ANKRD17, AMMECR1, H4C1, EYA3, ACKR3,
IL17D, SLCO1B3, THOP1, FAAP20, AMELX, CYTH2, CELA3A, CLCNKB, HNRNPR, LNPK, UBE2O, ATP5MC1, AQP1, CCDC121, ADRM1, MB, CYP2A13, USP33, APOC1, GPR6, AKAP10, XKR8, SEMA5B, HCN1, TMEM102,
DHRS3, ADAM28, OSBPL11, VAT1, EFNA4, RNPEP, SIRPD, ABI1, CAMK1, RAMP1, PARL, TMEM201, PCMTD1, SCML1, SGTA, PRXL2A, ANGPTL7, HLA-DQA2, MAIP1, SIGLEC10, CLPP, PRDM5, ALKAL2, JAML, ANKRD11,
EGFR, EEF1AKMT2, NPBWR2, GSDMA, ZNF569, MIOX, NXPE3, FUBP1, TTLL12, CIC, ACOT4, BET1, GLRX3, STK31, PPP1R15A, PDIK1L, BZW1, DHRS7B, GRIN1, TGFB2, DCDC2, TMEM210, PAN2, PLEKHG5, NPHP3,
ZNF212, TBC1D14, OAF, CNTN3, SETD5, ETNK2, ABAT, SMPD4, FAM110C, P2RY12, PHF13, SH3BP5L, SAMD4B, SLC15A4, AZIN1, MINDY2, IFT80, TMEM41B, TSLIG3A, NSUN5, S100A16, EEIG1, MATN3, SLC25A36, MMP25,
HOXB2, CNOT2, APCS, TRIM65, ATAD3A, CFDP1, TFDP2, CYP4A11, MIIP, GID8, H6PD, PXMP2, TMEM132B, GNA15, CLEC4D, PFN2, GABRD, ATP13A3, RSAD1, CIROZ, SLC17A7, DMBT1, TRIB1, BMAL1, TIMM8A,
FUCA1, SLC7A9, TLE6, CEP43, GTSE1, ME2, INO80C, SULT1A2, TUSC1, ARHGEF7, ZNHIT1, PTDSS1, HOXA3, QPCTL, SIGLEC11, ZNF506, TUBG2, ZGPAT, OAZ1, DPP7, CLIP4, FHOD1, ZNF37A, SRC, NADK,
KLHL11, LRRC37A3, KRTAP13-2, TMCO4, BRAP, SAP130, NFKB1, B3GNT4, COL4A3, TRIM56, KRT27, ABCA2, ESAM, TRIM61, KIAA1614, QTRT1, MTMR4, ZNF829
